# Serine Biosynthesis

Organism: Homo sapiens
Source: Enrichr library Reactome Pathways 2024
Set type: genes taking part in a curated pathway
Resource: https://reactome.org/download-data

Genes (9):
PHGDH, PSAT1, PSPH, SERINC1, SERINC2, SERINC3, SERINC4, SERINC5, SRR
